microRNA set: GO0030166 proteoglycan biosynthetic process
Species: Rattus norvegicus
Database: miEAA, miRWalk GO mature

microRNAs (3):
rno-miR-206-3p, rno-miR-320-3p, rno-miR-1-3p
